Organism: Homo sapiens
Source: Rat Genome Database disease ontology annotations
Evidence codes: IAGP association of genotype and phenotype

Genes annotated directly (2):
- MMP13 (matrix metallopeptidase 13): IAGP from ClinVar; IAGP PMID:19615667; IAGP from ClinVar PMID:25741868; 1 more
- MMP9 (matrix metallopeptidase 9): IAGP PMID:19615667

Disease: Metaphyseal Anadysplasia
Identifier: DOID:9001193
Synonyms: Early-onset regressive form of metaphyseal dysplasia
Parent terms: is a osteochondrodysplasia; is a Congenital Limb Deformities
Child terms with annotated genes: Metaphyseal Anadysplasia 1 (1); Metaphyseal Anadysplasia 2 (1)
